# regulation of heart growth

Organism: Macaca mulatta
Source: Gene Ontology annotations
Aspect: biological process
Evidence codes: IBA biological aspect of ancestor

Any process that modulates the rate or extent of heart growth. Heart growth is the increase in size or mass of the heart.

Genes annotated directly (1):
- DUSP6 (dual specificity phosphatase 6): involved in, IBA

Further genes annotated to more specific terms (18):
- ACACB (acetyl-CoA carboxylase beta)
- NOG (noggin)
- RBPJ (recombination signal binding protein for immunoglobulin kappa J region)
- TGFBR1 (transforming growth factor beta receptor 1)
- NOTCH1 (notch receptor 1)
- ERBB4 (erb-b2 receptor tyrosine kinase 4)
- BMPR1A (bone morphogenetic protein receptor type 1A)
- GLI1 (GLI family zinc finger 1)
- TBX5 (T-box transcription factor 5)
- PROX1 (prospero homeobox 1)
- IGF1 (insulin like growth factor 1)
- YAP1 (Yes1 associated transcriptional regulator)
- EDN1 (endothelin 1)
- TBX20 (T-box transcription factor 20)
- BMP10 (bone morphogenetic protein 10)
- RBP4 (retinol binding protein 4)
- ZFPM2 (zinc finger protein, FOG family member 2)
- TBX2 (T-box transcription factor 2)

Identifier: GO:0060420
Parent terms: is a regulation of organ growth; is a regulation of multicellular organismal development
Regulates: regulates heart growth
Child terms with annotated genes: regulation of cardiac muscle tissue growth (16); positive regulation of heart growth (14); negative regulation of heart growth (3)
